# NAFTOPIDIL

Organism: Homo sapiens
Source: Probes & Drugs

Targets (40):
- DRD2 (dopamine receptor D2): biochemical pActivity 6.0
- KMT2A (lysine methyltransferase 2A): biochemical pActivity 5.1
- NR1I2 (nuclear receptor subfamily 1 group I member 2): biochemical pActivity 4.89
- OPRK1 (opioid receptor kappa 1): biochemical pActivity 5.66
- ADRA1A (adrenoceptor alpha 1A): inhibitor; biochemical pActivity 6.98; cellular pActivity 7.38
- LMNA (lamin A/C): biochemical pActivity 6.05
- CACNA1C (calcium voltage-gated channel subunit alpha1 C): biochemical pActivity 5.2
- HIF1A (hypoxia inducible factor 1 subunit alpha): biochemical pActivity 5.0
- ADRB2 (adrenoceptor beta 2): biochemical pActivity 6.0
- MAPK1 (mitogen-activated protein kinase 1): biochemical pActivity 5.05
- ADRA1B (adrenoceptor alpha 1B): biochemical pActivity 6.2; cellular pActivity 7.7
- HRH2 (histamine receptor H2): cellular pActivity 5.89
- HTR2A (5-hydroxytryptamine receptor 2A): cellular pActivity 5.04
- ADRA2B (adrenoceptor alpha 2B): biochemical pActivity 6.52
- SLC6A2 (solute carrier family 6 member 2): biochemical pActivity 5.12
- NR3C1 (nuclear receptor subfamily 3 group C member 1): biochemical pActivity 5.05
- GMNN (geminin DNA replication inhibitor): biochemical pActivity 4.8
- ADRA2A (adrenoceptor alpha 2A): biochemical pActivity 5.8
- SLC29A1 (solute carrier family 29 member 1 (Augustine blood group)): biochemical pActivity 4.89
- ADRA2C (adrenoceptor alpha 2C): biochemical pActivity 6.7
- MAPT (microtubule associated protein tau): biochemical pActivity 4.8
- OPRD1 (opioid receptor delta 1): biochemical pActivity 4.92
- KDM4E (lysine demethylase 4E): biochemical pActivity 5.05
- KCNH2 (potassium voltage-gated channel subfamily H member 2): biochemical pActivity 6.06
- MTOR (mechanistic target of rapamycin kinase): cellular pActivity 4.61
- HTR2B (5-hydroxytryptamine receptor 2B): biochemical pActivity 7.33; cellular pActivity 6.08
- HRH1 (histamine receptor H1): biochemical pActivity 6.12
- DRD3 (dopamine receptor D3): biochemical pActivity 6.89
- ACHE (acetylcholinesterase (Yt blood group)): biochemical pActivity 4.58
- HTR1A (5-hydroxytryptamine receptor 1A): biochemical pActivity 8.07; cellular pActivity 5.92
- SLC6A3 (solute carrier family 6 member 3): biochemical pActivity 5.3
- PMP22 (peripheral myelin protein 22): biochemical pActivity 4.12
- ADRA1D (adrenoceptor alpha 1D): antagonist; biochemical pActivity 7.26; cellular pActivity 8.92; drug target
- SLC6A4 (solute carrier family 6 member 4): biochemical pActivity 5.84
- ADRB1 (adrenoceptor beta 1): biochemical pActivity 5.96
- MEN1 (menin 1): biochemical pActivity 5.1
- NFO: biochemical pActivity 5.1
- DRD1 (dopamine receptor D1): biochemical pActivity 5.68
- OPRM1 (opioid receptor mu 1): biochemical pActivity 5.32
- HTT (huntingtin): biochemical pActivity 5.0
